hypercalciuria, absorptive, 2
Homo sapiens, GenCC gene-disease validity submissions

Identifier: MONDO:0007748

Genes (2):
- ADCY10 (adenylate cyclase 10): limited (autosomal dominant, Ambry Genetics); strong (autosomal dominant, Labcorp Genetics (formerly Invitae)) PMID:11932268 PMID:25296721; moderate (autosomal dominant, PanelApp Australia) PMID:11932268 PMID:25296721
- TRPV5 (transient receptor potential cation channel subfamily V member 5): limited (autosomal recessive, Ambry Genetics)
